# microglial cell proliferation

Organism: Mus musculus
Source: Gene Ontology annotations
Aspect: biological process
Evidence codes: IDA direct assay; IEA electronic annotation; IGI genetic interaction; IMP mutant phenotype; ISO sequence orthology; ISS sequence or structural similarity

The expansion of a microglial cell population by cell division.

Genes annotated directly (9):
- Clu (clusterin): involved in, ISS; IEA; ISO
- Csf1 (colony stimulating factor 1 (macrophage)): involved in, IGI with Csf1r PMID:23392676
- Csf1r (colony stimulating factor 1 receptor): involved in, IGI with Csf1 PMID:23392676; IGI with Il34 PMID:23392676; ISO; IEA
- Cx3cl1 (C-X3-C motif chemokine ligand 1): involved in, IEA; ISO
- Gba1 (glucosylceramidase beta 1): acts upstream of or within, IMP PMID:17954912
- Il33 (interleukin 33): involved in, IDA PMID:21349253
- Il34 (interleukin 34): involved in, IGI with Csf1r PMID:23392676
- Ndp (Norrie disease (pseudoglioma) (human)): acts upstream of or within, IMP PMID:29654250
- Trem2 (triggering receptor expressed on myeloid cells 2): involved in, IMP PMID:25631124

Identifier: GO:0061518
Parent terms: is a glial cell proliferation; is a macrophage proliferation
